Disease: methylmalonic acidemia and homocysteinemia cblX type
Species: Saccharomyces cerevisiae S288C
Database: Alliance of Genome Resources disease annotations
Description: A methylmalonic acidemia characterized by onset in infancy of severely delayed psychomotor development, failure to thrive, intellectual disability, and intractable epilepsy that has material basis in hemizygous or homozygous mutation in the HCFC1 gene on chromosome Xq28.
Identifier: DOID:0111814
Synonyms: combined defect in adenosylcobalamin and methylcobalamin synthesis, type cblX; HCFC1-RELATED CONDITION; MAXCX; METHYLMALONIC ACIDEMIA WITH HOMOCYSTINURIA, TYPE CBLX; methylmalonic aciduria with homocystinuria, type cblX; MRX3
Parent terms: is a X-linked recessive disease; is a Methylmalonic Aciduria and Homocystinuria; is a X-Linked Intellectual Developmental Disorders
Evidence codes: IEA electronic annotation

Associated genes (2):
- KEL1 (Kel1p): implicated via orthology, IEA based on Hcfc1 (Mmu)
- KEL2 (Kel2p): implicated via orthology, IEA based on Hcfc1 (Mmu)
